PD125758
Homo sapiens, Probes & Drugs

Targets (10):
- POLB (DNA polymerase beta): biochemical pActivity 5.85
- GAA (alpha glucosidase): biochemical pActivity 5.75
- KDM4E (lysine demethylase 4E): biochemical pActivity 5.5
- MAPK1 (mitogen-activated protein kinase 1): biochemical pActivity 4.95
- PHKA2 (phosphorylase kinase regulatory subunit alpha 2): biochemical pActivity 5.7
- L3MBTL1 (L3MBTL histone methyl-lysine binding protein 1): biochemical pActivity 6.0
- FFP: biochemical pActivity 4.35
- M18AAP: biochemical pActivity 5.71
- NSD2 (nuclear receptor binding SET domain protein 2): biochemical pActivity 5.26
- PKM (pyruvate kinase M1/2): biochemical pActivity 5.35
